neurodevelopmental disorder with spasticity, hypoplasia of the corpus callosum, and recurrent infections
Xenopus laevis, Alliance of Genome Resources disease annotations

An autosomal recessive intellectual developmental disorder that is characterized by global developmental delay apparent from infancy, failure to thrive with poor overall growth, delayed walking or inability to walk, and severe to profoundly impaired intellectual development with absent or poor speech, and that has material basis in homozygous mutation in the EIPR1 gene on chromosome 2p25.

Identifier: DOID:0081465
Parent terms: is a autosomal recessive intellectual developmental disorder
Evidence codes: IEA electronic annotation

Associated genes (2):
- eipr1.L (EARP complex and GARP complex interacting protein 1 L homeolog): implicated via orthology, IEA based on EIPR1 (Hsa)
- eipr1.S (EARP complex and GARP complex interacting protein 1 S homeolog): implicated via orthology, IEA based on EIPR1 (Hsa)
